Gene set: cardiomyopathy
Species: Homo sapiens
Database: Enrichr library OMIM Disease
Set type: genes associated with a disease
Resource: http://www.omim.org/downloads

Genes (41):
- ABCC9 (ATP binding cassette subfamily C member 9)
- ACTC1 (actin alpha cardiac muscle 1)
- ACTN2 (actinin alpha 2)
- CAV3 (caveolin 3)
- CMD1B (cardiomyopathy, dilated 1B (autosomal dominant))
- CMD1F
- CMD1H (cardiomyopathy, dilated 1H (autosomal dominant))
- CMD1K (cardiomyopathy, dilated 1K (autosomal dominant))
- CMD1Q (cardiomyopathy, dilated 1Q (autosomal dominant))
- COX15 (cytochrome c oxidase assembly factor COX15)
- CSRP3 (cysteine and glycine rich protein 3)
- DES (desmin)
- DMD (dystrophin)
- DSP (desmoplakin)
- EYA4 (EYA transcriptional coactivator and phosphatase 4)
- FKTN (fukutin)
- LDB3 (LIM domain binding 3)
- LMNA (lamin A/C)
- MYBPC3 (myosin binding protein C3)
- MYH6 (myosin heavy chain 6)
- MYH7 (myosin heavy chain 7)
- MYL2 (myosin light chain 2)
- MYL3 (myosin light chain 3)
- MYLK2 (myosin light chain kinase 2)
- MYO6 (myosin VI)
- PLN (phospholamban)
- PRKAG2 (protein kinase AMP-activated non-catalytic subunit gamma 2)
- PSEN1 (presenilin 1)
- PSEN2 (presenilin 2)
- RCM2 (cardiomyopathy, familial restrictive, 2)
- SCN5A (sodium voltage-gated channel alpha subunit 5)
- SGCD (sarcoglycan delta)
- TAFAZZIN (tafazzin, phospholipid-lysophospholipid transacylase)
- TCAP (titin-cap)
- TMPO (thymopoietin)
- TNNC1 (troponin C1, slow skeletal and cardiac type)
- TNNI3 (troponin I3, cardiac type)
- TNNT2 (troponin T2, cardiac type)
- TPM1 (tropomyosin 1)
- TTN (titin)
- VCL (vinculin)
